ZBTB11 (zinc finger and BTB domain containing 11) (part 2 of 3)
Homo sapiens, GTRD 20.06

Method: at least one ChIP-seq meta-cluster of the factor in the promoter, -1000 to +100 bp from the transcription start site

Bound genes, continued:
MIR22HG, FIBP, BNIP1, ALG8, ENSG00000268849, GAR1, ENSG00000258677, CACNA2D2, CCDC88A, PES1, ENY2, SCP2, ST6GAL2, TMEM11, RNA5SP174, GUCD1, MIR5091, CUL9, ENSG00000105793, ZNF436-AS1, ENSG00000197536, PLXNB1, LOC101927609, TRAM2-AS1, CRADD,
UBXN2A, ENSG00000233264, SLC25A46, TSSK6, USP7, NUTM2A-AS1, KNL1, COG4, SGPL1, WWC2-AS1, CFAP251, IFT70B, TCEANC, ATG3, GALE, PRPF3, PGGT1B, ENSG00000168852, MESD, EZR, CTNNA2, AC017100.1, CHCHD2, USP33, AC024909.1,
NAP1L6P, ENSG00000254601, LOC124900637, DMGDH, G3BP1, LINC00339, MOB3C, DEPP1, PIERCE2, URM1, ADAMTS10, CCDC83, AQP8, PNRC2, TATDN3, CCND2, PGBD2, PSMC3IP, DAZAP2, USP20, HIRA, CALM3, GABARAPL2, DUSP16, HDGF,
ENSG00000279590, OTOR, PSMD3, MCRIP1, CCDC28A, PPME1, GEN1, ENSG00000232063, ENSG00000228737, NVL, CLCN2, NFKBIB, PUS10, MIDN, ARL6IP4, GXYLT2, ATP5F1A, LINC02610, UQCC6, AC020910.5, POLR2H, NR2F6, AP000894.4, FANCL, POLR2B,
ZNF547, CC2D1B, NPIPB2, MAD2L2, TP53, GAREM2, TOR1B, ENSG00000226536, CDK8, STK4-DT, LIN7B, ZNRF2, ENSG00000233529, MTTP, RPS17P6, GBA1LP, ANO6, APCDD1, PAN2, ZNF222, MPZL3, AAK1, USF1, RNU6-1003P, LBR,
SLC30A5, IPO7, LRRC37A5P, PIGT, FAM89A, ST8SIA4, PSENEN, SRP19, ENSG00000255663, BBLN, ADPRHL1, LAMTOR2, CDC42EP2, MTND1P14, CAP1P2, GARS1, C2orf68, VPS41, CLNS1A, SUPT5H, TMEM229B, ARMC1, RN7SL521P, LOC105379327, RNF14,
TLN1, FAM168A, NFIA, CHMP4C, COMMD4, NDUFB10, AL133467.2, AP2A2, GRSF1, NUMA1, ENSG00000272273, OPA1, AC091212.1, FNTB, ENSG00000120341, ENSG00000247324, GSR, BCKDK, ZNF740, BANF1, MTMR14, VDAC1P13, CBLL1-AS1, RPL26L1-AS1, STOML1,
MICOS10, NOL12, RNVU1-4, SLC27A4, FDPS, SCN3B, GSDMD, TLCD5, STIM2, POLQ, ADAR, DDX1, LIN54, ARPP19, ACP2, ZFP82, CHCHD2P1, ARID4B, ENSG00000267022, ENSG00000234352, RBBP7, PPIL4, BAG1, ITGB1BP1, MIR4736,
C12orf76, LDB1, NAGLU, FAM111A, COL4A2, AC118553.1, USP34, CDX2, AANAT, CYP51A1, RNF121, CRELD1, TSTD2, ABCC10, ENSG00000267265, PRXL2B, PIP5K1B, TMEM209, C16orf95, NPHP3, WDR36, NARF, PEX3, AC008403.3, ARID4A,
SLC35A5, NUP54, MON1A, KARS1, KBTBD2, OTULIN, ENSG00000277602, SSX7, UBE2D3, NRROS, CCDC30, RMP64, TBCCD1, ACTG1, PARP14, SULF1, EXOC5, G2E3, AKAP1-DT, CBX1, INPP5B, LINC00996, GLI1, ENSG00000275674, PDAP1,
AL357314.1, SMIM20, ZNF341-AS1, PMS2, ATG4B, SVIP, LHFPL4, TGDS, NDUFAF7, RFC2, CPT2, RNVU1-3, UTP3, ENSG00000275613, ENSG00000236617, GPRC5C, VEZF1, AC138466.1, ENSG00000266969, LOC101930100, ENSG00000250432, IER2, C17orf58, Telomerase-vert, TXN,
ABCD3, PRPF38A, AP001437.1, ZNF585A, ZNF470, RUNX1T1, FKBP8, BUB1B, PDPR2P, ENSG00000239911, SCARNA2, CGGBP1, CXXC1, RABGGTA, TM2D2, CALCOCO1, TRIQK, ENSG00000256591, NARF-AS2, ABCF2, TSC2, SDAD1, MCOLN3, MCL1, SNRNP35,
ZNF850, ENSG00000268889, ENSG00000268784, CDKL1, NME6, RAB12, RFWD3, HNRNPMP2, PGD, PEX2, SCAF8, STRA6, TTC39A, SLC35A2, RSAD1, AC134682.1, USP24, ZNF200, RPL17, ENSG00000260657, ATP5F1C, MCF2L2, MICAL1, UBE2Q2P1, CYBA,
DIAPH1, ANKS1A, RPS21, ENSG00000237947, HSP90AB1, SRCAP, ENSG00000246263, AC008753.2, RPS6P21, BORCS7, ENSG00000213187, RGS5, ENSG00000229407, ENSG00000272741, DYNLRB2, TMPRSS3, LRRC49, WDPCP, DXO, KIF3C, EIF3G, LOC100506235, PIGO, FMO5, IFT70A,
PDCD7, ENSG00000271361, GSK3B, ACTN3, PFKL, TBC1D23, RPL31, ARRDC3-AS1, AC010198.1, TP53TG5, NIT1, ENSG00000245059, AC103952.1, PSMD10, ADGRE5, PSTK, SLC12A2-DT, APMAP, KYAT1, COX7C, DCAF7, CSKMT, SERGEF, CCNE1, TEX22,
PLEKHA2, ENSG00000176700, CEP162, ADRM1, H4C1, SP3, GPR158, CFAP95-DT, LRRC59, NSA2, MMRN2, MANSC1, ERBB3, STEEP1, RNASEH2C, ZFP64, ERCC5, CNTLN, SPDL1, AC009309.1, AC015631.1, IFI16, CAPRIN1, ENSG00000271784, XIAP,
BACC1, SLC50A1, DHRS4-AS1, MYO6, ENSG00000280671, WAC, OSBPL8, TAF1D, SNX19, BMP8B, DZANK1, CAND1, ABCA7, DCUN1D1, COQ7, NELL2, BBS4, AC026202.3, RUSC1, ASXL2, FAM193B, CYB5R4, SERPINH1, PLA2G6, PLEKHA3,
RECQL4, HARS1, MSH3, AC008735.2, BBS2, LEPROTL1, AKT2, PREPL, DPM1, PPP1R3D, LINC02772, C12orf60, AC012306.2, PPP1R14B, RGS12, TVP23C-CDRT4, AC068205.2, COPG1, TXNDC15, PRORSD1P, PGM2L1, SYT3, ATAD5, PLCD3, GET1,
TUBGCP6, GARRE1, PRDM2, SCAMP2, KDM7A-DT, TIGD1, COQ4, BET1, MEGF8, WDR20, NAXE, MCAT, BTBD19, TMEM41B, RPL41, MARCHF2, FEN1, CENPK, LMBRD2, RGMB, RWDD2B, SEPTIN10, ENSG00000266149, RNU7-60P, HEBP2,
MTOR, PDIA6, GCC1, ZZEF1, LY6S-AS1, IFT56, SNX3, NR2C2AP, ENSG00000258311, JPH3, MCM4, LOC124900430, ZNF782, L3MBTL4, TAF2, YWHAZ, PPP6C, AC019254.1, APEX1, GTPBP8, POLR3E, FPGT, IFRD2, PSRC1, PCSK6-AS1,
RAPGEF2, ENSG00000225522, SEC23A, CHUK, ENSG00000228791, MAN2C1, SLC25A5, SUMO2, TAF1B, LOC105372738, POM121L2, PCYT1A, AC068473.5, RER1, ABHD8, VRK1, SNORD54, PCGF3-AS1, ZNF234, AC004803.1, TOE1, TMED9, ENSG00000203441, CCDC9, ENSG00000225506,
PPP1R35, PTPRG, TMEM121B, SEC14L4, ENSG00000225975, RIC3, ADA, ANKRD20A5P, ENSG00000246898, LTA4H, YME1L1, ENSG00000260395, TGFB3, ZSCAN31, TTI1, RPP38, SOWAHB, HDAC8, WAS, RAB4A-AS1, RPSAP31, PAFAH1B2, SAMD11, MRPS34, RNVU1-19,
ZMAT3, ENSG00000223745, YTHDF3, TMEM101, BCL2L13, EFR3B, ENSG00000254596, MRPS15, GSKIP, GNL1, TEX38, KRIT1, C12orf57, TK2, NXT1, ENSG00000229970, AC016738.1, SDHD, ENSG00000265257, UBXN8, CCDC38, TAF1A-AS1, EIF4A1, EIF5B, PHTF2,
AL139288.1, EIF3F, CAPN9-AS1, CCDC14, KBTBD7, ZNF331, MGAT1, EHMT2, NAPSA, ACP6, SLK, ENSG00000225880, OR1X5P, ABLIM1, NRARP, LIN37, PIGM, RUMY2, ENSG00000188185, RCOR3, LINC00879, TMEM161B, AHDC1, APEX2, DOCK1,
ZNF84, LOC730098, TP53BP1, SETD1A, WEE2-AS1, SCG3, TCF12, POLR3G, DYNC1I2, KCNAB1, PPFIA3, CDCA8, NPEPPSP1, ATP13A2, NASP, AL008729.2, H3C12, RPP30, AC254633.1, ZNF266, ENSG00000262728, EYA1, CDK11B, SLC9A1, REEP4,
TCERG1, CYP1B1-AS1, PTPN5, PNPLA8, FLG-AS1, TMEM185B, MTO1, MTMR4, LINC01012, SLC38A9, RNA5SP284, MBNL1, CBLL1, LINC-PINT, FAM43A, ELOF1, MLEC, C6orf52, RPL15, NEMP2, ITGB1, GTF2B, LOC105376944, PLEKHN1, CDK5RAP2,
UBASH3A, RPAP1, UBA1, AL391262.1, MPV17L2, PLSCR3, DDX56, TMEM167B-DT, NELFE, ANKRD12, CARS2, SUMO3, HGS, ZDHHC4, PIK3CD, CATSPERD, H4C3, DAB2, ASXL1, DDX31, LAMTOR3, ZBTB48, DAZAP1, GNB2, AC005393.1,
TRMO, ZNF101, RNF214, DAPK3, AP001267.1, BCDIN3D-AS1, LRWD1, MFAP1, TMTC4, AC135782.3, POMP, NDUFAB1, PDCD10, MIR3162, ENSG00000283023, ENSG00000255966, ZNHIT1, EPC1-AS1, SREK1, FBXW9, IMPACT, MXD1, CEP43, PRPF18, ARFIP1,
RALY, SRSF11, PAPSS1, NHLRC3, TM4SF19-AS1, RAD51C, DPF1, ENSG00000258101, SSR1, UQCR11, SPCS1, PFDN2, RDH13, CITED1, AC022966.1, EMC8, ZNF182, RAB4B, MTMR10, PSMF1, RABEP2, RPL6, MOSPD1, PSMG3-AS1, TMBIM6,
GRK2, SLC22A15, ARRDC3, ARHGEF37, PGAM5, ENSG00000267188, AC074044.1, GADD45A, TMA16, ETV4, DNM3, ANAPC11, DCAF16, CHID1, HIPK1-AS1, AC012485.1, LIMD1, ING5, MAGEF1, ENSG00000272677, PNPT1, MIR130AHG, FABP5P3, TPGS2, ZNF284,
LANCL2, GDI2, AL136301.1, OTUD5, SPTLC2, ZNF133, ENSG00000254979, VCL, REX1BD, RUVBL2, SH3BGRL2, CSNK1G1, TBCB, CCNDBP1, C1orf87, MIR4487, ENSG00000158169, KPNB1, UBE2M, THEM4, AKAP1, ENSG00000251001, NUF2, NUP93, SORBS2,
RINT1, RUSF1-DT, CTBP1, ENSG00000252139, SRSF8, TPTE2-AS1, ETF1, RPF1, GMPR2, GPR137, RNMT, SPAG8, ENSG00000271900, AC007834.1, YBX1, AMPD2, TAF1, ASPHD1, RBM7, BLOC1S6, PLGRKT, CNBD2, U2SURP, ARL6IP1, RIOK2,
NMNAT1, PAOX, TMEM79, ATG4A, DNAJC9-AS1, GSTO1, ZSWIM9, MIGA2, KDM7A, IGDCC3, KAT14, PDXK, NUCB1-AS1, AC009511.2, UQCRFS1-DT, ELOVL1, RNU5E-1, DHDDS, GUSB, AC007250.1, ZNF827, ENSG00000246889, ENSG00000279901, YKT6, SUPT7L,
MIATNB, RIBC1, MRPL51, ENSG00000270316, ZMAT5, UHMK1, RAVER1, RPN2, SSBP1, CCDC47, DCP2, ARHGEF3, HS3ST3B1, EXOC7, SURF2, HDHD2, SERPINI1, SKIC8, ENSG00000214439, MTFMT, IDH1-AS1, PRRT1, RPS21-DT, LHX6, DACH1,
RPA2, AL442128.2, SNRNP27, MIR762HG, SESN1, EXOSC4, SCMH1, SPMIP4, KCTD5, CTNNA1, ZNF221, EHD1, PYURF, SPSB3, SMPD4P1, IFTAP, GGNBP2, SLF1, LSM14B, FERMT3, AC092119.3, EMG1-1, ATPSCKMT, ARK2N, ENSG00000259826,
TLX1, NDUFA6-DT, PRKAR1A, GTF2H1, GTF2A2, SMARCD1, UBE2Z, DHPS, TRIP13, ENSG00000267676, CHD1, COPS8-DT, ITGA7, SLC25A5-AS1, LOH12CR2, WASHC5, TPP2, FZD8, PHKB, SWI5, KIAA1958, PTPN11, TPX2, ZNF697, GXYLT1,
RRP12, ACACA, MCTP1, ENSG00000272645, BRWD1, NDST2, ALG11, CCP110, GNAI3, EVA1C, MIR7-3, HYLS1, MKRN2, ARL6, POPDC3, ENSG00000248121, RPL10P15, PRKCZ, ZNHIT2, THAP12, ZSCAN30, SRGAP2C, TMX1, ZNF239, GPS1,
FBXO36, UBA6, RALB, NAA50P2, USP42, ACTR3, ATXN2-AS, IL27RA, FGD5P1, NR4A2, CARHSP1, TBC1D8-AS1, ENSG00000276784, SNORD35B, MIR548XHG, AC244517.9, ENSG00000272502, CYP4F3, SCAMP4, SESN2, FBXL6, SMC1A, BIRC5, SMIM15, AP3S1,
IMMP1L, UBA2, POM121C, TMEM106B, XRCC6, GLTP, MTRF1L, ZNF670-ZNF695, ENSG00000279212, LINC01235, ZNF850-DT, ZC3H18, ENSG00000215838, LRRC28, AMMECR1L, GRAMD1B, AL022334.2, WDR3, ENSG00000226644, CFAP299, GPR158-AS1, ANKRD13A, GORASP2, ACAT2, EXT1,
MRPL38, RFX1, ENSG00000256206, ZNF787, UBAP2L, NPL, PPARG, RAC1, LETMD1, CCAR2, ZNF646, IRGQ, ZSCAN29, ZNF682, COMMD1, MCM7, EGLN2, APAF1, BMP4, SCRIB, CCDC88C, DDX18, SHLD2, RAB7A, TTL,
AL022313.2, YY1AP1, ODAD4, LOC101928053, MIR320A, TMEM138, RFC3, DNTTIP1, STMN3, SREBF1, ARF3, ATP2B4, PRR11, KLHL20, ZNF620, PHF14, TPGS1, ENSG00000229388, DMWD, NECAP1, DAG1, GSK3A, RC3H1-DT, CAPN15, TXNL4A,
TFAP2A, MRPL20-AS1, ENSG00000267321, CCDC59, PRMT3, METTL25B, USP38, RAP2C, BCKDHB, ANKRA2, HSPH1, ZC3H13, GZF1, PFKP, AL391869.1, TRIP4, FCHO2, RPS27A, MAGI1, EXTL2, ENSG00000272146, XPC, NAXD, PRKCSH, SORBS1,
DDR1, ENSG00000260806, KIF15, EIF2B4, AC079305.1, NDUFB9, PLEKHM1P1, ITPRID2, TOMM40, LONRF3, ZNF236, DHX8, SIDT1, PDCD6, NDUFB8, LINC00869, CSGALNACT2-DT, ENSG00000258017, ZNF569, FBXO30, ARRDC2, IQGAP3, LINC01070, GOSR2, INVS,
JARID2, RMP24, CHMP4B, ETFRF1, VPS36, MIR933, MAU2, METTL25, ENTPD1-AS1, DENR, YAE1-DT, ZNF592, NOP56, ZNF189, PHYKPL, ATF1, CSTF3, CHP1, CITED2, SUGT1-DT, CCPG1, ENSG00000242814, TOMM22, MRPL10, COA3,
CENPV, RPS10, TBX18, RHPN1-AS1, MCEE, COG1, DERL1, ZNF558, AL078604.2, SEC22B, NFE2L1, AGK-DT, FBN2, MIR4795, CCZ1B, ENSG00000166848, PDXDC1, SAXO5, NOLC1, VAPA, TMTC2, ENSG00000243024, HUS1, ENSG00000254635, RPS7,
SEPTIN9, NSMCE2, WIPF2, UAP1L1, CEP128, VWDE, ZNF226, KLHL32, ENSG00000280161, COMMD7, TIPIN, HYMAI, NOL3, SH3BP1, B3GALT6, AC079305.3, SNRPA1, RAB2B, RB1, CACNA1A, CPEB1, AP005432.1, ERCC3, GTF3C5, OLFM1,
ENSG00000243501, ENSG00000225511, ATP2C1, SPRED2, SPECC1, KIAA0586, PDE6D, NR2F2, NDUFV2, ENSG00000215878, THUMPD3-AS1, CCDC124, ANKEF1, TEX10, FOXF1, CHPF, SDHAF1, TEAD1, TRIM59, PRDM6, SLC25A6, UBL7, MTMR2, COG8, TMED3,
HCCS-DT, ENSG00000273299, RNA5SP528, MRPL12, GTSE1-DT, RNU5A-1, KIAA1586, ERCC6L2-AS1, PAK4, ZNF354A, DTX3L, LOC105374655, LMTK3, ENSG00000259080, PABPC1, ZNF304, SPMIP10, MSANTD2-AS1, SENP2, SNX27, SLIRP-OT1, GHDC, TLE2, PEX5, MLKL,
UBP1, ANKRD54, GDAP2, ENSG00000279257, IFITM2, CFAP298-TCP10L, SUV39H2, NPHP3-ACAD11, TMBIM4, CPSF4, RPGRIP1L, CASZ1, LARP4B-DT, AL035420.3, AC107294.1, KIF23-AS1, CRCP, ARHGAP10, NOL10, ENSG00000261242, LOXL1-AS1, PPWD1, SRA1, CHEK1, NOC2L,
MED29, SNRK, PMS2CL, SURF4, U2AF1L4, BACH2, HNRNPLL, MAT2B, DYNLT2, FNBP1L, PCED1B, ARAP1, GNPDA2, ENSG00000254483, AC016027.1, STXBP5, ARHGAP12, ENSG00000240063, BFAR, CEACAM21, KATNA1, C6orf141, ENSG00000261332, HCFC1, RPL36,
ENTREP3, ZNF609, TMEM175, ELK3, ENSG00000260213, SYF2, ENSG00000227775, ENSG00000277444, HCG18, CCDC92B, IPO8, ZKSCAN8, RTKN, C1orf52, TACO1, STMP1, SAR1A, ENSG00000272617, EPB41L5, ZNF512, TMEM198B, TRDMT1, OXNAD1, KAZALD1, AC112220.2,
SLC2A4RG, IQSEC1, PFN1, FAM111A-DT, CSRP2, IMPA2, ENSG00000255339, KRT18, CASP3, MRPL47, BIN3, TP53INP2, HSD17B4, PWWP3A, AGK, C8orf76, ENSG00000283563, WT1-AS, NRIP1, UBXN10, ARID1A, ENSG00000271538, LOC105372480, HEPH, CACNB3,
ENSG00000228265, CNTD1, IRF3, ENSG00000258957, LOC124902280, ING1, CAPN14, LINC00652, DNAJC10, NEDD8, HYKK, YIF1B, ENPP3, PPP5D1P, C7orf25, VPS33B-DT, ASIC1, HTD2, ZBTB35, UXT, ZNF160, PARP2, BCAT1, TAF3, IK,
SCLY, LENG8, COA6, SBDSP1, LRP10, ENSG00000273155, ENO1, SIGLEC6, RN7SL93P, ENSG00000270604, MAF1, SNAP47, KAT5, ENSG00000237268, FBXW2, LARS1, PPP1R15A, ENSG00000235354, SLC35F6, ENSG00000279227, ENSG00000272277, ENSG00000274647, PARPBP, MAX, ARHGEF12,
LRRC42, XRRA1, CINP, GTF2H2C, AC074050.2, ZNF721, NUDCD3, LOC124900422, TMEM129, ENSG00000196826, KIF9, NTAN1, RNVU1-14, FN3K, FST, AC135457.1, ZDHHC5, TESC, ENSG00000264148, EP300-AS1, CEBPZ, PUM2, POC1A, CABLES2, AC087239.1,
ENSG00000232879, ENSG00000279539, OGA, SLC67A2, ZBTB10, CDKN2A, CDC6, AP003171.1, ENSG00000267002, STX5-DT, ENSG00000244879, PCSK6, PPIP5K2, LSM1, KNDC1, ENSG00000248515, VCF2, HOXA4, TNS2-AS1, KIAA1143, MON1B, ALG6, MHENCR, KRABD2, POLG2,
SERPINB1, ANK1, MAG, CSNK1E, EBPL, CSK, PIGS, SUDS3, ANGEL1, ACHE, ENSG00000206828, ZNF213, ZNF808, ZC3HC1, ENSG00000272822, ATP6V1G2-DDX39B, EXD2, ARHGAP25, ENSG00000280247, LOC100996437, MIR1302-3, ENSG00000283108, ARFIP2, FASTKD5, TSC22D1,
CPEB2-DT, KLHDC4, ENSG00000274922, KSR2, STXBP2, PDE4DIPP6, PSD, AC008060.2, ENSG00000228340, TMEM161B-DT, PPM1D, UFL1, ENSG00000260608, NFKB2, ATP6V1A, FAM120AOS, AMMECR1, ENSG00000266904, DSCC1, UBXN7-AS1, SNF8, ZNF517, CSNK1D, PPIL2, LAMTOR4,
ATP5MC3, THUMPD2, TONSL, TRABD, RNU5F-7P, RPL36AL, ZNF174, SLC35E2B, DCDC1, GGCTP1, HK2, ENSG00000260018, ENSG00000100101, USP38-DT, GSE1, SIK2, ATN1, COQ10B, RPS6KC1, LOC642361, ZNF384, ENSG00000258748, FZD9, KDM8, ERMAP,
UBTF, CCDC25, PPP2R1A, ABI2, EIPR1, DPH3, RPS4X, TSNAX, LOC124906892, AL669970.2, MOAP1, TAB2, PIWIL4-AS1, SRCIN1, AHSA1, ENSG00000233058, MPP3, SPA17, ENSG00000281501, TAS1R1, HAUS5, NCOR1, IP6K2, STAR, ENSG00000268750,
DHODH, ENSG00000245281, STIM2-AS1, PSD3, TTLL3, COA5, ANKRD16, ZNF780B, CWC15, IDH3A, ADSS1, MED14, WLS, RPL34, EIF4ENIF1, MIR3189, NECAB3, PCDHB1-AS1, ECI1, CTU1, NFYC, KIF14, TXNDC9, COLGALT2, ADAT2,
INO80, CPSF7, FBF1, PAAF1, SMARCA4, FRG1-DT, ENSG00000166272, RNF145, RNU5B-1, FBXO46, ENSG00000277511, UEVLD, ZNF300, TSGA10, SMCO4, STUB1-DT, SURF1, GSTCD, H2AC17, ZNF607, ZNF433, EDEM2, ARV1, PRKAB1-AS1, LOC100422399,
DEDD, ENSG00000272916, RSPH1-DT, ENTPD3-AS1, ADGRF3, MYG1, ENSG00000215237, HCG20, ANAPC13, SECISBP2, UBE2W, HIGD2B, ZNF891, SCN1B, SLX4, GYS1, GABARAPL3, TMEM184C, PGBD5, ZNF394, ITPR1-DT, SMU1, AC097358.2, LIPA, MNX1,
GPR107, GLB1L, GIN1, ETFDH, MTG1, CCDC137, MBLAC2, RARA, RCE1, ACBD5, CORO1A, XRN2, BTBD1, BRD9, EIF3I, ENSG00000267477, LOC105372295, HYOU1, ENSG00000279184, FNBP4, GLRA1, LRRC23, NPRL2, POLG-DT, OAZ1,
ZNF225-AS1, DOC2A, TBC1D15, SH3BGR, TRMT6, SHARPIN, TGOLN2, CSNK1G3, KBTBD6-DT, THBS4, OSMR, ENSG00000255254, RPS18, ZNF587, RMC1, BECN1, MIR4453HG, YEATS2, AC099329.1, CANT1, NDRG1, AP1G1, PRKAB2, AC127002.2, STARD10,
SLC25A48, ENSG00000227201, STC2, TRIM35, ENSG00000169084, CASP7, TGIF2, SH2D2A, IFIH1, ESRP2, INTS5, ATOH1, AC134043.2, AC018653.1, MRRF, CBX4, RAB30-DT, CCDC39-AS1, STX4, MRTO4, NBPF1, CCT6P1, VTRNA1-2, SMARCAL1, LRRC14,
PLEKHG5, ULK4, CARS1, AL354919.2, ENSG00000231643, CLN5, PORCN, AL049780.2, KIF2A, RBM48, ENSG00000236021, RRP8, AL121890.2, SLAIN2, NSUN6, MYOM2, PHRF1, AP2B1, AC026803.2, LAMTOR5, MYO9A, PLEKHM3, AXDND1, RMND5B, SCYL1,
CSE1L-DT, ESPN, ARID1B, LOC124903031, MPND, LONP1, ZC3H14, PDE5A, GOLGA3, AC133550.3, IL10RA, ISLR2, EML6, CPB2-AS1, RPS6P17, WDR11-DT, ENSG00000273270, RSAD2, SAMD4B, DOCK9, ENSG00000231304, CLTC, GOLGA1, RNF34, BHLHE40,
UBL5, TMEM258, MYO1B-AS1, ABRAXAS2, TAL1, ENSG00000277524, SEC14L1, DNAJB4, TJP2, KMT5A, TARBP2, COX8A, USP39, PET117, RPL31P23, TPRA1, DDX39B, PEX1, TSFM, DHX40, PPP1CC, DKC1, LOC124904767, SERINC4, DCAF12,
CDH4, RAD1, ZNF195, LLGL1, NADSYN1, ADA2, ENSG00000196741, CFAP107, CYTH2, KIF3B, SOX9-AS1, NUTF2, JMY, SNRPB2, MRPL46, RPL32, DNAJA1, LRP6, IDNK, ENSG00000164616, MAP3K11, TMEM102, ENSG00000182057, EXD3, RPS3,
RBAK, EIF4H, GMEB1, CLK3, ZNF41, TAF13, PANK4, ENSG00000272562, ARPC1A, SLC34A1, IDUA, TRIM15, BBIP1, DMAC2, C9orf85, ACER2, ARMH4, USP48, DDX21, RABGAP1, VPS72, AKIRIN2, PDK2, FOXJ2, SNX16,
SF3B6, CFAP210, C2CD4C, DIAPH3, RTN4, ADAP1, PTPN18, ZNF587B, SLC35F2, RPL32P3, GLG1, NDUFB7, C9orf43, ALKBH2, ORMDL1, CALML4, CENPC, TNFRSF10D, ENSG00000270024, PRSS27, JSRP1, ARMC10, MYL12A, EPB41L4B, INCENP,
MRPL20, RND1, RNF13, TPM3, POLR3B, AC099811.5, DANT2, GALNS, PDK3, APPL2, GALK1, C17orf75, ZNF136, ENSG00000280202, CBX7, SLC25A40, TMEM87A, PKIG, CHAF1B, EPS8, RASGRP4, EPN1, MIA3, CP, NFATC3,
AKAIN1, AC067930.1, WDCP, TCP1, TSR1, LYPD5, SPG11, EIF4A2, NLE1, PRDM4, ARMC5, MAD1L1, PSMB10, PTCD1, CPNE2, PXK, TMEM70, ENSG00000265008, C17orf100, UTP23, ENSG00000255234, LEF1, DISP2, TNPO1, NDUFS7,
SLC17A5, NIBAN1, ENSG00000271855, ZNF263, SMTN, LOC124904695, HDAC3, HAUS5-DT, PPT1, AAGAB, MMUT, BCL10, ENSG00000261884, DGCR8, ENSG00000272104, SELENON, RASAL2-AS1, PRKRIP1, GMEB2, ENSG00000259984, ARHGEF7, DRC2, MIR4470, SLFN12, C1orf159,
UQCC5, ZNF564, PDGFD, VIRMA, LINC01132, ATG14, DTD1, ARHGEF19, ST6GAL1, CNIH4, IER5, MINDY2-DT, ENSG00000254732, COG3, FOXL1, TAB3, AC107373.2, NPW, ADAMTSL4, BAZ1A-AS1, SRGAP3, GPS2, ZNF367, PPATP1, AC097532.2,
WDR1, MCOLN2, ZNF615, PNPO, NRM, MIR5087, ZNF530, HILPDA, MYO3A, VGLL4, DAP3, SFT2D1, PPP4R3B, ZNF629, SPEF1, ATP13A3, JPT1, CDK11A, BZW1-AS1, AGGF1, GGA1, ZNF503-AS2, NAPEPLD, ILK, XRCC5,
ZNF689, DDIAS, LINC01806, MINDY3, RSL24D1, FNDC11, NELFB, POFUT2, C1orf174, AP1S3, PYCR2, MIR9-3HG, GOLGA7B, RTEL1-TNFRSF6B, COX7A2L, DLG4, THAP4, STX18-AS1, DNAJC7, ZNF252P-AS1, TDRD3, RPL11, POLR2C, DLX4, HTATSF1,
DPP8, ZNF606, ARFRP1, PRIM1, GTPBP3, TSEN15, NDUFB6, POGK, EPHB1, DOK1, UBL4A, ENSG00000186301, SNHG20, OPLAH, TUBGCP4, PLA2G4C, PSMD7-DT, ENSG00000267699, LINC02434, TNIK, CDC20, ESCO2, ITFG2, SYNCRIP, CSNK1A1,
ENSG00000269749, SFI1, GRM1, AC009950.1, MKRN1, PGK1, OTOA, AP5Z1, FBXW5, ECI2, PLOD3, PRRG2, PSMD8, RAB4A, LHFPL5, UGDH-AS1, KMT2B, ZHX1-C8orf76, ZNF232, EXOSC8, DALRD3, TBXAS1, GSTP1, AC011445.2, SNORA57,
DROSHA, ZNF410, TTC31, INPP4A, ZNF230-DT, NME3, LDLR, PUS3, FDXR, EIF3H, TEDC1, LNCMB1, OLFML2B, DDHD2, ADAM9, RPL32P27, MKKS, AC009163.7, NUDCD2, SFR1, CNKSR3, MCRIP2, ZNF717, ENSG00000267737, FUNDC1,
AL132857.1, NEO1, SLC49A4, TSTD3, RO60, AC106028.2, ENSG00000111671, UBE2J2, METTL18, ENSG00000115239, STARD3, ADSL, NFAT5, MZF1, FUBP3, DIMT1, WDR11, VTA1, CLINT1, STAT2, AC244453.2, LINC01366, THAP1, ENSG00000278883, TRIM16,
RNF103, MTPN, MCM3, GRIN1, MIMS1, ENSG00000282278, CDC45, RRP9, LINC01278, AXIN2, LOC101929270, MEF2C-AS1, ZNF688, AL365436.2, ZNF397, SGO2, LIG4, ANKRD13D, EP400, HDDC2, AC242426.2, KRTCAP2, RPL27, SMARCE1, LZIC,
NDUFS3, HECTD1, LOC101928087, RPL17-C18orf32, ATP5MF-PTCD1, ZNF496, GPCPD1, CDC37L1-DT, HSD17B6, TMED2, BBS7-DT, MARS1, TYMS, ENSG00000233200, TRIM26, CCRL2, FERMT2, ENSG00000279613, SMARCD2, SLC28A2-AS1, ENSG00000261575, MARK4, H2BC17, RRN3P1, PFKM,
ZNF19, ZNF230, EMC3, KNOP1, INPP5K, TSNAXIP1, PNPLA6, SGPP1, SNRPB, UHRF1, EIF4G2, NUTM1, GATAD2B, RNU6-218P, ROMO1, ITGB1-DT, PIGO-AS1, NKIRAS2, TMEM63C, ADPRM, ATP6V0B, AC012508.2, SNUPN, COMMD10, NOL9,
SNX10-AS1, CHORDC1, ABL1, AURKB, SLC35H1, MANBAL, COPS8, MORF4L1P5, VTI1A, TDP2, FARP1, WRAP73, AP001269.4, ERCC4, PGP, ENSG00000227038, ENSG00000256950, CPEB1-AS1, AL450263.1, ENSG00000254678, MAHAC, SNX15, DMTF1, ICAM1, ENSG00000279491,
DNAJB11, ARFGEF2, LOC100505942, MIR5188, STPG2, PLCB4, RGS3, APOBEC3D, FPGT-TNNI3K, ADK, PPIB, NEUROD4, MFN1, ENSG00000267179, ENSG00000228043, NFXL1, UBE2V2, ENSG00000279114, ENSG00000273988, HJURP, ORC3, ALKBH1, PRKCI, AL357078.1, NEK4,
FLYWCH1, BTRC, ENSG00000258128, DENND1B, ENSG00000223508, ZNF708, TMEM33, NBPF11, ZNF674, ENSG00000259843, IL16, TAF9, AL356488.2, TSHZ1, SIX4, RILPL2, CELF3, USF2, HERC3, PAK2, UROD, YAE1, RPL24, SRBD1, POLL,
ATF6B, ZNF561, IGHMBP2, NQO1-DT, ODR4, PDZK1IP1, PIP4K2C, CDYL-AS1, ZNF598, TMEM35B, FLNC-AS1, TEX14, ZNF684, LOC127814295, EIF2B5, NPRL3, SNHG4, CHD7, MTR, SUCLG2-DT, KIAA0319L, RNA5SP243, FBXL16, ZBTB6, TRAPPC6B,
TIPRL, SLC52A2, ZNF555, TIGD7, HS1BP3, PANX1, TRMT10A, PLEKHG2, UCK1, ZCCHC2, PIDD1, LOC122526780, ENSG00000258376, RNU11, ACOX1, GEMIN4, ZNF48, MED15, CHMP1A, ENSG00000263307, GLUD1P2, CD74, UCP2, AURKA, EP400P1,
TBK1, FO704657.1, DPY19L3-DT, TRAPPC1, ENTR1, MCFD2, UQCRH, ATAD3B, METTL2B, NUB1, IKZF1, ELP1, TSSC4, PLTP, ENSG00000266933, SLC30A4, B3GAT1, NOXA1, LINC01168, PLEKHJ1, WDFY2, MED31, ZNF514, ANKS6, TRAIP,
BPNT2, BMS1P4, ENSG00000203804, AL590787.1, NKIRAS1, PAF1, KIF4A, GYPE, SNX30-DT, MAP2K3, ENPP5, COPE, PYGO2, ATXN10, DHFR2, INTS3, DTNB, MYO19, EPB41L2, LINC00668, N4BP2L2, POFUT3, RALGAPA2, TBC1D24, ENSG00000279524,
FUT1, TRAPPC2B, DET1, AC026691.1, ZNF329, GAPVD1, TKT, CCDC174, SNX12, KNTC1, AL139035.1, LOC124904613, ENSG00000262099, ENSG00000258082, SPATS2L, ATP11A, ENSG00000227118, P2RY1, SPEG, LPAR3, AGO3, KLHL21, ANAPC15, ENSG00000255292, ICE1,
ZNF605, RESF1, DLST, TLE5, HSPE1-MOB4, POLDIP3, YRDC, MRPS16, ENSG00000279601, SF3B2, ZKSCAN2, SYS1-DBNDD2, AC128709.1, NUP37, ENSG00000280530, CLEC4OP, FOXRED2, EMP3, PSMB3, ZNF816, SYMPK, TCP11L2, MRPS23, PSMB1, TMEM245,
URB2, CSNK1G2, SLC38A4-AS1, LOC102723324, COQ8B, SRRT, NKAPP1, MUS81, APBA3, AC093503.1, EMC1-AS1, ZNF823, KIFC3, FZD1, COA4, KCNB1, AC087521.3, AC009163.6, RBMS3-AS3, TMEM267, ENSG00000270673, COPA, ATP2B1, KBTBD6, NEDD1,
RNF4, SLC4A1AP, SAMD8, CDYL, OCIAD1, ARIH1, ENSG00000119812, CLUHP3, DDX49, NR1H2, ALDH9A1, LYSMD3, FBXO9, AL357033.3, MED26, TMEM121, NDUFC2, SNORD60, ARHGEF39, GINS3, BUD13, STARD8, CHCHD4, IREB2, AL353708.3,
C1GALT1C1, YIPF3, SOCS4, RABGAP1L, MICOS13, ZFP14, C3orf86P, AHI1, TUBA1C, BTBD9, TEP1, ENSG00000282024, MST1, WDR48, CTDP1, GSK3B-DT, SLC20A2, SLX4IP, ENSG00000260778, DNAJB2, AC137590.2, MICA, C19orf25, DCXR-DT, COX16,
PPM1F, SEZ6L2, CHKA, IGF2R, ING4, HOXC13, ZNF773, RNF14P2, ZNF540, TXNRD1, SCARB2, ZNF26, TYK2, TEAD4, CD163L1, FOXD3-AS1, ARHGEF4, ZFAND5, RBAK-RBAKDN, ENSG00000280367, SFT2D2, LYSMD2, ENSG00000279742, PTCD3, RP2,
COX5B, RXYLT1, SLC41A2, FADS3, ZNF148, IFFO2, SREK1IP1, TYW2, ACSBG2, INO80C, CTBP1-DT, ENSG00000273432, MEIS2, RABAC1, HACD1, PARS2, AL109811.4, LINC02028, MIR7845, ID2, CLDND1, ZSCAN21, DCTD, ADAM17, VKORC1,
MVB12A, LEPROT, STKLD1, DPM2, RAB11A, TUT1, ABHD3, UBR1, GFUS, RPS14, ABRACL, LYAR, EDC3, INKA2, CDK6-AS1, PPP1R16A, ZNF599, POLR1B, GMFB, TRAK2, MYL4, VAMP7, RMND1, CA4, HLCS,
HLA-DMA, LOC100422497, CYB5D1, PERP, PLRG1, HPS3, CIRSR, CNOT2, ENSG00000214886, SPATA2, PIK3CG, PIK3R1, DNAJC25, TMEM132D-AS1, SNAPC4, LRP5L, PPAN, ICAM4, LINC02882, ZNF177, CCDC152, APLP2, RMND5A, AIRIM, ELF2,
LOC107984643, AC009560.1, TRAM2, TTI2, CYB561A3, KPNA3, MXD3, CDC40, ELAPOR1, HMGN4, RPS16, TRIM6, TSTD1, OXA1L, FBXL12, NUP107, TNFAIP8, ENSG00000256028, YAP1, VAMP4, UTP15, RNU6-166P, FMR1NB, PSMD11, DENND4B,
FIG4, PCBD1, ZNF654, SLC27A5, AC012531.1, CSTF1, NDFIP2, RBM41, HARBI1, WSB2, HILPDA-AS1, PFAS, MRPL50, DNAJB1, CDKN2B-AS1, FOXRED1, FZD3, AL138995.1, WBP11, SDCCAG8, RPA3, NCAPH2, KTI12, LMF1, SNX29,
B4GALT2, CCDC28A-AS1, ZNF385D-AS1, TOGARAM1, MYCBP, SLC71A3P, TAF8, RNVU1-15, PTK6, RTKN2, NXT2, HERC2P9, TAF10, VWA5B2, NFKBIL1, FENDRR, THG1L, NFE2L2, PDGFRB, ATL1, DDX50, MOB4, ALG13, MIGA1, AP1M1,
ATP5ME, RNF216P1, LINC03135, SZRD1, IFNGR1, MAP3K4-AS1, RTL10, SHLD1, CELF1, ZNF567, AC011468.5, COPS3, DLL1, TOP1MT, PTPRZ1, RPS23, LINC00863, TIMM21, TMEM223, RNU6-951P, SLC35D4, CSNK2B, NF2, ENSG00000251015, HSPA8
